# sars

Organism: Homo sapiens
Source: Harmonizome dataset GeneRIF Biological Term Annotations
Set type: biological term
Association: gene-biological term associations from literature-supported statements describing functions of genes
Measurement: association by literature curation

A coronavirus infectious disease and is_a respiratory system infectious disease that results_in infection located_in respiratory tract, has_agent SARS coronavirus (SARS-CoV), which is transmitted_by droplet spread of respiratory secretions, transmitted_by ingestion of contaminated food, or transmitted_by fomites. The infection has_symptom fever, has_symptom headache, has_symptom body aches, has_symptom dry cough, and has_symptom hypoxia.. Severe acute respiratory syndrome is a respiratory tract infection described as a severe respiratory illness that is transmitted especially by contact with infectious material (as respiratory droplets or body fluids), is caused by a single-stranded RNA virus of the genus Coronavirus (SARS-CoV), is characterized by fever, headache, body aches, a dry cough, and hypoxia and usually by pneumonia.|A respiratory system infectious disease and is_a coronavirus infectious disease that results_in infection located_in respiratory tract, has_agent SARS coronavirus (SARS-CoV), which is transmitted_by droplet spread of respiratory secretions, transmitted_by ingestion of contaminated food, or transmitted_by fomites. The infection has_symptom fever, has_symptom headache, has_symptom body aches, has_symptom dry cough, and has_symptom hypoxia.|A viral disorder characterized by high FEVER, dry COUGH, shortness of breath (DYSPNEA) or breathing difficulties, and atypical PNEUMONIA. A virus in the genus CORONAVIRUS is the suspected agent.|A respiratory system infectious disease that is a severe respiratory illness characterized by fever, headache, body aches, a dry cough, and hypoxia and pneumonia caused by a single-stranded RNA virus of the genus SARS coronavirus (SARS-CoV). (Experimental Factor Ontology, EFO_0000694)

Genes (37):
ACE ACE2 AHSG ANXA2 BCL2L1 CASP3 CCL5 CCND3 CD14 CD209 CLEC4M CXCL10 EZR GRM5 HLA-A HLA-B HLA-C HLA-DRB1 ICAM3 IFNG IL10 IL12RB1 IL2 IL6 MAPK1
MAPK14 MASP2 MX1 PALS1 PKLR PSMC6 RB1 SARS1 SMAD3 TGFB1 TMPRSS2 TPO
